Organism: Bos taurus
Source: Gene Ontology annotations
Aspect: biological process
Evidence codes: IEA electronic annotation

Genes annotated directly (1):
- ADAM10 (ADAM metallopeptidase domain 10): involved in, IEA

GO term: protein catabolic process at postsynapse
The chemical reactions and pathways resulting in the breakdown of a protein at a postsynapse.
Identifier: GO:0140249
Parent terms: is a protein catabolic process at synapse
